# ZNF837 (zinc finger protein 837)

Organism: Homo sapiens
Source: ChEA3 tissue library, other lower GI
Content: genes co-expressed with the factor in samples of this tissue

Co-expressed genes (300):
MVB12A ALKBH7 ZNF628 ZNHIT2 CLASRP PAXX EXOSC4 C8orf33 DNPH1 ARFGAP2 MRPL12 TRMT61A C9orf50 MRPS34 ZSCAN1 RPL35AP19 RHBDD3 PCIF1 PEX6 MRPL55 PGLS MRPL38 TBL3 GPAA1 MBL3P
EEF1GP5 RPL23AP43 BBLN LRWD1 NOC4L ATAD3A EIF3G ZNF593 AURKAIP1 RPS2P52 TIMM13 NUDC TMEM219 THAP7 SCAND1 MRPS12 ATP5F1D PTDSS2 GTF3C5 NOSIP MRPL34 RPS15 CTD-3092A11.1 HMGB3P27 GAGE2E
OR7E163P FASTKD4 AJM1 SDR16C6P ZNF500 RP5-854E16.2 YIF1A APRT METTL26 RPS3AP33 MTND4P2 PELP1 KRT19P2 MED25 VDAC1P3 HSF1 WDR54 RPS18P12 SPINK6 AC008069.2 SYCE1L RUVBL2 RAPSN MRPS24 POLD1
PPDPF NDUFB10 LARP1P1 SMPD2 P2RX6 PQBP1 SETP2 ZNF574 NMRAL1 CIAO3 CHID1 NDUFB7 MRPL2 IL17B VARS1 TRAV22 NAA10 CISD3 RNASEH2C KRT18P61 RP11-57B24.1 MRPL52 TMEM175 SCO2 PSMG4
RP11-95M15.2 NDUFS3 USP11 AC012314.1 AC012314.2 AC012314.3 AC012314.4 AC012314.5 AC012314.6 DYNLT2B IFT43 DAQB-143M3.10 AC000095.9 CRYBB2 RPL12P7 XXBAC-BCX105D18.9 FAAP20 IL10 RPS2P35 RRP9 CHRNB3 NUDT8 MTG1 RRP7BP DDX56
UBXN11 ISOC2 HINT2 GALK1 ARFRP1 POLM AC138035.3 TRAPPC5 COX5B RPL23AP75 MBD3 CCS CD320 SLC75A1 SF3A2 ANAPC15 TPRA1 CCDC60 SIRT6 MRPL58 CIAO2B NDUFS8 RPUSD2 UTP11 SAP30BP
GMPPA RPS5 RP11-79L9.2 MCRIP1 PHPT1 MTX1 BAD RAB4B-EGLN2 ARF5 TSSC4 COPE GEMIN7 ERCC1 COASY MED16 GPS1 USE1 OTUB1 BORCS6 IGHVII-30-43 RPS8 SSR4 LSM7 MVK DPP7
MAF1 SPACA6 SLX9P1 TMEM222 REX1BD ENDOV SEPTIN1 PNKD TMEM161A UQCC3 IRF3 UBL5 IDH3G FARSA GFUS SEZ6L2 RPP21 ASB9P1 SDR39U1 C19orf53 MRPL54 CLPP TADA3 SPSB3 POLRMT
CENPB RNF31 TACO1 COQ4 RP11-296A18.5 NPW XAB2 PSMD8 ROMO1 GNB2 SDHAF1 NDUFAF3 DHX37 FAM3A DDRGK1 HSPBP1 ASMTL AP2S1 RPS19BP1 MRPL11 ZNF524 TLE1P1 NELFE RRP1 DRG2
SSU72 DXO RHBDD2 NXT1 MRPL28 YDJC RRP7A RPS2P48 TECR FKBP2 RP11-465N4.2 RP11-108M9.5 ZNF511 NDUFA11 RPS26 DDX49 PSMC3 BCL7C MRPL41 PNMT BCKDK ADRM1 DPM3 ELOB PDILT
AP000350.10 FAU POLR2I SLC35A4 JAGN1 NDUFB8 MDK NMD3P2 ZNHIT1 CPTP MKS1 PRDX5 MEA1 RNF181 SSBP4 LMX1B RPL29 RP11-460N20.7 RFXANK HGH1 SELENOH NME2 RAB11B ZNF672 SGTA
BLOC1S1 DDT PSMD14 TCF25 NDUFA13 PPP1R14B NDUFA2 LMF2 PEX39 PCBD1 BSG GLRX3P2 RP11-578F21.6 MRPL23 TRPT1 DGCR6L SARS2 MAP1S PHETA2 CTC-428G20.1 NDUFA12 SLC66A2 RP11-360O19.5 COX4I1 EEFSEC
